nuclear proteasome complex
Canis lupus familiaris, Gene Ontology annotations

A proteasome found in the nucleus of a cell.

Identifier: GO:0031595
Parent terms: is a proteasome complex; is a nuclear protein-containing complex; part of nuclear lumen
Aspect: cellular component
Evidence codes: IEA electronic annotation

Genes annotated directly (1):
- UBQLN4 (ubiquilin 4): colocalizes with, IEA
